USP8 (Homo sapiens): relations recorded in MSigDB transcription factor motif sets

USP8 has its expression controlled by E4F1; ESRRA; PAX3; RORA; SF1.